# congenital disorder of glycosylation If

Organism: Xenopus tropicalis
Source: Alliance of Genome Resources disease annotations
Evidence codes: IEA electronic annotation

A congenital disorder of glycosylation I that is characterized by psychomotor delay, seizures, failure to thrive, and cutaneous and ocular anomalies and has material basis in homozygous or compound heterozygous mutation in the MPDU1 gene on chromosome 17p13.

Associated genes (1):
- mpdu1 (mannose-P-dolichol utilization defect 1): implicated via orthology, IEA based on MPDU1 (Hsa)

Identifier: DOID:0080558
Synonyms: CDG1F; CDG If; CDGIf; congenital disorder of glycosylation 1f; congenital disorder of glycosylation type 1F; congenital disorder of glycosylation, type IF
Parent terms: is a congenital disorder of glycosylation type I; is a autosomal recessive disease
